amyloid fibril formation
Pseudomonas aeruginosa PAO1, Gene Ontology annotations

The generation of amyloid fibrils, insoluble fibrous protein aggregates exhibiting beta sheet structure, from proteins.

Identifier: GO:1990000
Parent terms: is a protein metabolic process; is a supramolecular fiber organization
Aspect: biological process
Evidence codes: IMP mutant phenotype

Genes annotated directly (6):
- PA1951 (hypothetical protein): involved in, IMP PMID:23504942
- PA1952 (hypothetical protein): involved in, IMP PMID:23504942
- PA1953 (hypothetical protein): involved in, IMP PMID:23504942
- PA1954 (hypothetical protein): involved in, IMP PMID:23504942
- PA1955 (hypothetical protein): involved in, IMP PMID:23504942
- PA1956 (hypothetical protein): involved in, IMP PMID:23504942
